# gga-miR-3540

Organism: Gallus gallus
Source: miRDB v6.0
Method: targets predicted by MirTarget, scored from 50 to 100; a score above 80 is most likely real

Predicted targets, score 80 to 90 (20):
CNTLN, RASGEF1A, CDV3, TBC1D9, SLC4A8, FHOD3, C1orf174, WHSC1L1, GRAMD4, RFLNA, FAM91A1, ARL3, TBC1D16, TMEFF1, ZBTB2, FNDC3B, XKR6, SKI, MAD2L1BP, FAF1

Predicted targets, score 90 to 100 (6):
CNDP2, TMEM98, DPY19L4, CACNA1B, CHDH, ABCB7

Transcript models since retired from RefSeq, score 80 or more (22):
- XM_004946108
- XM_015275146
- XM_015275147
- XM_015275148
- XM_015275149
- XM_015277319
- XM_015278214
- XM_015280725
- XM_015283979
- XM_015292264
- XM_015292692
- XM_015292693
- XM_015294299
- XM_015295605
- XM_015297409
- XM_015297410
- XM_015297412
- XM_015297413
- XM_015297415
- XM_015300383
- XM_015300384
- XM_417690
